Organism: Rattus norvegicus
Source: Gene Ontology annotations
Aspect: biological process
Evidence codes: ISO sequence orthology

Genes annotated directly (1):
- Wnt9b (Wnt family member 9B): acts upstream of or within, ISO

Further genes annotated to more specific terms (2):
Pax8, Pax2

GO term: kidney rudiment formation
The developmental process pertaining to the initial formation of a kidney rudiment from unspecified parts. A kidney is an organ that filters the blood and excretes the end products of body metabolism in the form of urine.
Identifier: GO:0072003
Parent terms: is a anatomical structure formation involved in morphogenesis; part of kidney morphogenesis
Child terms with annotated genes: kidney field specification (2)
